Photinus pyralis: curated Gene Ontology annotations
Source: UniProt-GOA
Evidence codes: IDA direct assay; IPI physical interaction

protein-folding chaperone binding (molecular function, GO:0051087)
- P08659 (Luciferin 4-monooxygenase): enables, IPI with UniProtKB:P19243 PMID:19717454

sulfotransferase activity (molecular function, GO:0008146)
- LST (Luciferin sulfotransferase): enables, IDA PMID:27227579

peroxisome (cellular component, GO:0005777)
- P08659: located in, IDA PMID:3554235
